vesicle-mediated transport to the plasma membrane (GO:0098876)
Drosophila melanogaster, FlyEnrichr library GO Biological Process 2018

Set type: genes annotated to a Gene Ontology biological process

Genes (13):
- Sec8 (Secretory 8)
- fidipidine (fidipidine)
- Snap25 (Synaptosomal-associated protein 25kDa)
- Sec5 (Secretory 5)
- Snx17 (Sorting nexin 17)
- Snx27 (Sorting nexin 27)
- Snap24 (Synaptosomal-associated protein 24kDa)
- Arf1 (ADP ribosylation factor 1)
- Sec15 (Secretory 15)
- Sec10 (Secretory 10)
- Arf4 (ADP ribosylation factor 4)
- Tomosyn (tomosyn)
- Sec3 (Secretory 3)
